Regulator: MCM4 (minichromosome maintenance complex component 4)
Species: Homo sapiens
Database: RegNetwork

Targets (21):
CCNA1 CDC45 CDC5L CDC7 CDK1 CDK2 DBF4 MCM2 MCM3 MCM4 MCM6 MCM7 MCM8 ORC1 ORC2 ORC3 ORC4 ORC5 ORC6 SSRP1 SUPT16H
